MIR19A (Homo sapiens): relations recorded in curated interaction databases

MIR19A interacts with AGO2 (BioGRID) [PMID 26367773]; AIMP2 (BioGRID) [PMID 28431233]; APOBEC3B (BioGRID) [PMID 28431233]; ATF1 (BioGRID) [PMID 28431233]; ATXN2L (BioGRID) [PMID 28431233]; C1QBP (BioGRID) [PMID 28431233]; CELF1 (BioGRID) [PMID 28431233]; CELF2 (BioGRID) [PMID 28431233]; CPSF1 (BioGRID) [PMID 28431233]; CPSF2 (BioGRID) [PMID 28431233]; CPSF3 (BioGRID) [PMID 28431233]; CPSF4 (BioGRID) [PMID 28431233]; CPSF6 (BioGRID) [PMID 28431233]; CPSF7 (BioGRID) [PMID 28431233]; CRTAP (BioGRID) [PMID 28431233]; CSTF2 (BioGRID) [PMID 28431233]; CSTF3 (BioGRID) [PMID 28431233]; DARS1 (BioGRID) [PMID 28431233]; DDX1 (BioGRID) [PMID 28431233]; DDX21 (BioGRID) [PMID 28431233]; DDX3X (BioGRID) [PMID 28431233]; DHX36 (BioGRID) [PMID 28431233]; EIF2AK2 (BioGRID) [PMID 28431233]; EPRS1 (BioGRID) [PMID 28431233]; ERAL1 (BioGRID) [PMID 28431233].
MIR19A interacts with FAM98A (BioGRID) [PMID 28431233]; FIP1L1 (BioGRID) [PMID 28431233]; FUS (BioGRID) [PMID 28431233]; G3BP2 (BioGRID) [PMID 28431233]; HNRNPA0 (BioGRID) [PMID 28431233]; HNRNPA1 (BioGRID) [PMID 28431233]; HNRNPA2B1 (BioGRID) [PMID 28431233]; HNRNPA3 (BioGRID) [PMID 28431233]; HNRNPF (BioGRID) [PMID 28431233]; HNRNPH1 (BioGRID) [PMID 28431233]; HNRNPH2 (BioGRID) [PMID 28431233]; HNRNPH3 (BioGRID) [PMID 28431233]; HNRNPK (BioGRID) [PMID 28431233]; HNRNPL (BioGRID) [PMID 28431233]; HNRNPM (BioGRID) [PMID 28431233]; HNRNPR (BioGRID) [PMID 28431233]; IARS1 (BioGRID) [PMID 28431233]; IGF2BP1 (BioGRID) [PMID 28431233]; IGF2BP2 (BioGRID) [PMID 28431233]; IGF2BP3 (BioGRID) [PMID 28431233]; KARS1 (BioGRID) [PMID 28431233]; KNOP1 (BioGRID) [PMID 28431233]; LARP7 (BioGRID) [PMID 28431233]; LIN28A (BioGRID) [PMID 28431233]; LRPPRC (BioGRID) [PMID 28431233].
MIR19A interacts with MARS1 (BioGRID) [PMID 28431233]; MATR3 (BioGRID) [PMID 28431233]; MSI1 (BioGRID) [PMID 28431233]; MSI2 (BioGRID) [PMID 28431233]; NOL6 (BioGRID) [PMID 28431233]; NONO (BioGRID) [PMID 28431233]; NUDT21 (BioGRID) [PMID 28431233]; NUFIP2 (BioGRID) [PMID 28431233]; P3H1 (BioGRID) [PMID 28431233]; PDCD11 (BioGRID) [PMID 28431233]; PLOD1 (BioGRID) [PMID 28431233]; PRMT1 (BioGRID) [PMID 28431233]; PTBP1 (BioGRID) [PMID 28431233]; PTBP3 (BioGRID) [PMID 28431233]; PUF60 (BioGRID) [PMID 28431233]; PURA (BioGRID) [PMID 28431233]; QARS1 (BioGRID) [PMID 28431233]; RARS1 (BioGRID) [PMID 28431233]; RBBP6 (BioGRID) [PMID 28431233]; RBFOX2 (BioGRID) [PMID 28431233]; RBM12B (BioGRID) [PMID 28431233]; RBM14 (BioGRID) [PMID 28431233]; RBM14-RBM4 (BioGRID) [PMID 28431233]; RBM4 (BioGRID) [PMID 28431233]; RBMS2 (BioGRID) [PMID 28431233].
MIR19A interacts with RTCB (BioGRID) [PMID 28431233]; SF3B1 (BioGRID) [PMID 28431233]; SF3B2 (BioGRID) [PMID 28431233]; SF3B3 (BioGRID) [PMID 28431233]; SF3B4 (BioGRID) [PMID 28431233]; SFPQ (BioGRID) [PMID 28431233]; SPOUT1 (BioGRID) [PMID 28431233]; STRBP (BioGRID) [PMID 28431233]; SUGP2 (BioGRID) [PMID 28431233]; SYMPK (BioGRID) [PMID 28431233]; SYNCRIP (BioGRID) [PMID 28431233]; TAF15 (BioGRID) [PMID 28431233]; TRA2A (BioGRID) [PMID 28431233]; TRA2B (BioGRID) [PMID 28431233]; U2SURP (BioGRID) [PMID 28431233]; UPF1 (BioGRID) [PMID 28431233]; UTP20 (BioGRID) [PMID 28431233]; WDR33 (BioGRID) [PMID 28431233]; WWP1 (BioGRID) [PMID 28431233]; WWP2 (BioGRID) [PMID 28431233]; YBX1 (BioGRID) [PMID 28431233]; YBX2 (BioGRID) [PMID 28431233]; YBX3 (BioGRID) [PMID 28431233]; ZFR (BioGRID) [PMID 28431233]; ZNF346 (BioGRID) [PMID 28431233].
MIR19A interacts with ZNF385A (BioGRID) [PMID 28431233].